# increased red blood cell distribution width

Organism: Mus musculus (genes given as human orthologs)
Source: Harmonizome dataset MPO Gene-Phenotype Associations
Set type: phenotype
Association: gene-phenotype associations from phenotyping studies of knockout mice
Measurement: association by various assays depending on phenotype

higher than normal coefficient of variance (reference range) of the red blood cell volume for an organism (Mammalian Phenotype Ontology, MP_0010067)

Genes (64):
ABCG5, ADGRF5, AHSP, ANK1, ARID4A, ATP4A, BACH2, BNIP3L, CDK5RAP2, DBN1, DDX55, E2F4, EP300, EPOR, ERP44, EXOC6, FBXO7, FECH, FOXP3, GIMAP1-GIMAP5, GPRC5B, HBA1, HBZ, HK1, HMOX1,
JAK1, JAK2, KCNE2, KLF1, KLF13, KLF3, LDHA, LIG1, LZTR1, MAN2A1, MAP3K1, MIR144, MIR451A, MYSM1, NFE2L2, NPM1, NPRL3, PDGFRB, PITRM1, PRDX1, PRKAA1, PRKAB1, PRKAG1, PRKG1, RASA3,
RSAD1, SLC11A2, SLC40A1, SPTA1, SPTB, SQSTM1, TAL1, TCEAL9, TF, TMPRSS6, TTC7A, ULK1, UROS, ZFPM1

Link: http://www.informatics.jax.org/searches/Phat.cgi?id=MP:0010067
